GO term: alpha-2 macroglobulin receptor activity
Species: Homo sapiens
Database: Gene Ontology annotations
Description: Combining with alpha-2 macroglobulin and delivering alpha-2 macroglobulin into the cell via receptor-mediated endocytosis.
Identifier: GO:0016964
Parent terms: is a cargo receptor activity
Aspect: molecular function
Evidence codes: IMP mutant phenotype; TAS traceable author statement

Genes annotated directly (1):
- LRP1 (LDL receptor related protein 1): enables, TAS PMID:21289173; IMP PMID:26142438
